Organism: Homo sapiens
Source: miEAA, miRPathDB Reactome mature

microRNAs (24):
hsa-let-7b-5p, hsa-let-7c-5p, hsa-miR-1-3p, hsa-miR-1203, hsa-miR-125b-5p, hsa-miR-140-5p, hsa-miR-146a-5p, hsa-miR-15b-5p, hsa-miR-16-5p, hsa-miR-181b-5p, hsa-miR-221-3p, hsa-miR-3143, hsa-miR-3161, hsa-miR-34a-5p, hsa-miR-369-3p, hsa-miR-376a-2-5p, hsa-miR-423-3p, hsa-miR-4475, hsa-miR-615-3p, hsa-miR-6508-5p, hsa-miR-653-5p, hsa-miR-6716-5p, hsa-miR-6847-5p, hsa-miR-8067

microRNA set: Antiviral mechanism by IFN-stimulated genes
